IKZF5 (IKAROS family zinc finger 5)
Homo sapiens, ChEA3 tissue library, circulatory

Content: genes co-expressed with the factor in samples of this tissue

Co-expressed genes (300):
ZNF430, ZNF326, HYCC2, FAM221A, TBC1D15, RAP1A, TSC22D2, ZNF793, CNOT4, ZNF345, AUTS2, SAG, SPN, CD226, OPRD1, ABHD13, ZNF383, UBE2D3, DHX36, RHD, ZC3H12D, TCF23, ZNF253, ZNF556, ERO1B,
CTC-281F24.3, SLFN12L, DMAC2L, HLA-DQA1, SGK3, ZNF431, FBXO48, SLC9A4, ALG13, ANKDD1A, SYCP3, VASH2, CFAP74, C3orf62, ATXN7, ARID4A, BBIP1, MPP7, C5AR2, RFX3, FBXO11, AEBP2, NCOA1, TMEM213, CPEB3,
HERC2P8, ZNF273, RNF125, SPIB, NSRP1, ZFP36L2, ZNF652, TCF7L2, SEC14L5, VAV1, ZNF506, METTL21A, ITK, PDE6A, SRRM1, SLC14A2, HERC2P5, ZNF43, RNF138, TIAL1, SATB1, ZNF891, P2RX7, ZNF493, PAPOLG,
ZCCHC8, ZNF483, KIR3DX1, TERF1, INO80D, CREB5, EMSY, NANOG, TUT4, TRIM52, GNRHR2, NPFFR1, MPHOSPH8, PPP2R5C, RPS6KA5, RP5-1000K24.2, PRDM7, MCF2L2, GPR82, ZNF566, CATSPER2, GRAMD4P3, N4BP2L2, PIAS2, C4orf36,
RSF1, WDR31, MED28, EIF4E3, TMEM236, GREB1, C2, MGAT4C, TNRC6B, TRMT9B, PATL2, SLC24A4, ZNF527, MDM4, GTF2IRD2, REL, PLXDC1, AP4S1, UBE2B, SCAF11, ZNF101, ZNF708, GLCCI1, LAX1, MAF,
ZBTB20, CELF2, ZNF665, CFAP97D1, NKAP, KAT2B, KIF6, GPLD1, IYD, PAPOLA, SLC25A40, PAG1, TNRC6C, ARIH1, SSTR2, CREBRF, MOB1B, RASGEF1B, KANSL1, PGBD4, ZNF571, N4BP2L1, SLC35E3, PPTC7, RRN3P1,
MLANA, CCNL1, SRGAP3, ZNF674, BRWD3, ZNF33A, FAM227A, BIN2, SCIN, AVIL, FRRS1L, NAA16, ZNF800, FGD2, SRSF11, ZNF660, RP11-111M22.2, ZNF826P, LRRC74B, ATF7IP2, CEP83, ZNF789, KLHL28, ZC2HC1A, PIAS1,
GLB1L3, PLEKHD1, MIER1, LATS1, ARL17B, ZNF554, TRIM73, CNTNAP2, ZFAND5, RPS20P22, PRR3, IL15, CHORDC1, USP15, ARHGAP15, TMEM192, GPM6B, TC2N, LILRA2, ZNF713, QKI, SPINK9, PRSS27, CAMK1D, WHAMM,
NFAM1, C2orf92, CDKL5, TNFRSF9, SIGLEC8, FCAR, YTHDC1, PTBP2, CHRM5, HDIP1, SNX16, TMEM266, ZNF382, SIDT1, PTPN2, ATRX, RBM26, ZFC3H1, GIPR, SETD2, ZBTB25, JAZF1, RSBN1, KRABD5, ZNF675,
QTMAN, DLEU1, KCNJ5, RSKR, ZNF107, TMEM71, EPM2AIP1, DBT, ATOSA, PCDHB16, CA5A, PLXNC1, CLEC7A, CLEC2D, ZNF224, ANKRD12, ZNF37BP, CD302, NEK5, C9orf72, GABPB2, TLK1, CD84, CACNA1A, RAB21,
CATSPERG, NPIPB4, RYBP, CFAP92, SACK1F, NFAT5, SON, KIN, NIPBL, CCNT2, AC009060.1, CHRNA7, PTAFR, C21orf91, MYCBPAP, EPC1, CD3G, LCOR, MSL2, PPP1R15B, RP11-307A17.2, CA5B, CDC73, ABHD18, NCKAP1L,
SPATA1, SFXN2, LRRFIP1, ZNF721, ATF7IP, GYG2P1, KLHL33, ZBTB10, RP11-153I24.5, RGMA, ZBED5, ZNF774, ACBD7, MOSPD2, SH2D3A, RORA, TTC39B, PRRG4, TENM1, HCAR1, SUZ12P1, ZNF844, CTD-2026D20.3, ZKSCAN3, HECA
